# THAP7 (THAP domain containing 7)

Organism: Homo sapiens
Source: ChEA3 tissue library, fibroblast
Content: genes co-expressed with the factor in samples of this tissue

Co-expressed genes (300):
SNRPEP7, HMGB1P46, AC108059.2, BOLA1, GNL2P1, HMGN2P23, ECEL1P2, RP11-23J9.6, SEPTIN10P1, RP11-377K22.2, COX20P2, AC090286.2, RPS15AP38, AC000041.8, AC091304.1, CTD-2031P19.4, RPL41P5, PPP1R3D, RP11-536P16.2, OR6K1P, RFX1, SNF8, LRRC37A7P, HERC2P7, EFCAB14P1,
RP11-283C24.2, DNLZ, SYCE1, LIPA, IFI27L2, RP11-334A14.2, AC013399.3, EP400, RP11-419L20.2, DDX59, AC007365.4, AC012493.1, SEC13, AC068657.2, RP11-321C24.4, NFKBIB, DDX20, GINS2, RAD21, CEP295NL, COX7B2, CH17-184J24.1, BTBD7, APIP, RP5-1009N12.1,
RPSAP26, VEPH1, IRF5, KRT18P24, RP11-174N3.4, SETP3, AP001052.1, CTD-2666L21.3, CCDC71, RP3-476K8.4, KPNA4, NRBF2P4, PMCHL2, NBPF9, RPL12P2, GAPDHP66, AC005786.3, SLC5A6, MCCC1, RP3-468K18.5, RP11-326C3.16, TMCO2, RP11-624L12.1, SH3BP4, AC073072.1,
COQ7, TMPRSS7, USP34, BOLA2P2, FRG1KP, TMCC3, SRR, CCDC137, ZCCHC4, EEA1, RPL12P11, PABIR2, HTATSF1, HEATR6, TTLL2, COL20A1, TMEM210, GUSBP3, CCDC171, HMGN2P4, CLEC1A, C10orf143, RP11-383G10.3, RP5-961K14.2, RP3-370M22.8,
RP11-124L9.1, CIB2, ZNF182, MED19, AC243587.1, HMGN2P5, RP11-248J23.5, RP11-515E23.1, POC1B-GALNT4, MRNIP, EEF1G, RP11-134E15.2, ZNF160, SULT1C4, RP3-347M6.2, PBDC1, PDP2, SAXO5, PPP1CA, RP11-34P1.2, DHX8, PRDM16, RP11-77K12.1, RP11-570L14.1, LRRC10,
DCTN1, STYX, PTPN2, OBSCN-AS1, RABEP1, RP11-673C5.1, BCL7C, MRPS22, NSRP1, REEP4, ARPC4, RP11-244E17.1, RP11-492D6.3, SLC22A9, CCDC13, RPS6KB2, LDHC, RP11-99A14.1, ATP5IF1, CHD9, PTGES3P3, MPHOSPH8, SHH, KMT5C, CYP2B7P,
DRC12, NSRP1P1, KIF19, RNY4P13, KAT7, AADAT, TOPORS, CCDC159, DMBX1, CAMKK2, CUX1, RP13-198D9.4, RP5-1174J21.1, HRG, COPS9, SUPT20H, RP11-641D5.1, TPRXL, EFCAB10, COIL, PCDHB11, ING2, ZBTB49, TCEA1P2, NIT2,
CLEC4M, FLG2, GFI1B, NUDT2, RPH3A, TIMM13, CHMP4C, SNRNP27, DTX2, LRRFIP1, CRACR2A, STKLD1, TMEM236, RP11-563H6.1, MKRN3, AOC4P, ELP3, MROH7-TTC4, ERCC5, LRTM1, MORC3, DBR1, PLIN2, ERN2, ATP5F1D,
FAM110C, CELA2A, DECR2, CH17-60O17.11, IGHVII-44-2D, RPS7P14, AKTIP, KCTD1, CFDP1, PDCD2, CCDC34, AC073657.1, CPSF7, TRIM44, MICOS13, PPARD, ATP6AP1L, MOG, RP11-334L9.1, HOGA1, INGX, APRT, AC007347.1, ATP5PD, THAP12,
KBTBD11-OT1, PALS1, SDF2L1, MRTO4, SMC3, RGPD8, PAQR7, AKAP7, SCARF1, CDK10, KPTN, MAPK8IP2, PANO1, FBXO43, RABIF, PYCR3, ODCP, GABRG3, NDUFAF6, CD209, RHBDF2, LZIC, TRPC4, PRMT8, CNTRL,
ZBTB3, HMGXB4, RSPH10B2, RSPH10B, PPM1K, UBXN2A, RP11-1264N5.1, CD22, ORAI1, TRIM23, BCL2L14, RPL18A, NPM1P40, HAUS8, B9D2, OLA1P2, RUNDC1, LUC7L3, BARX2, CD96, EIF2A, RP11-730A19.5, STPG1, PSMC1P1, MAST1,
FAM9C, OLR1, RASGRP1, AGBL1, TRIP11, NELFCD, AC092933.4, RP11-288E14.2, ACAT1, MIXL1, RP4-701O16.5, PSMC3, SDHA, IL17RD, HMGB1P12, PSME2, CARD14, PSMA7, SPATA33, ARIH2OS, ZNF157, LRMDA, SLC24A1, HTR1D, SCYL3
